Kmt2d (lysine (K)-specific methyltransferase 2D) (part 1 of 4)
Mus musculus, TFLink, small- and large-scale evidence

Targets (14106):
Anxa4 Wdr70 Rps15a Rusc2 Crhr2 Thnsl1 Acot9 Kdm4a Vwa1 Gdf15 Zbtb26 Kpnb1 Trps1 Dlk1 Ucn Rfc3 Ggt7 Cenpo Ccdc91 Secisbp2 Kirrel2 Brsk1 Kif19a Col2a1 Tamalin
Tmco6 Jmjd7 Sec24d Ttpa Adgrd1 Mettl16 Fgf3 Atosb Ubqln2 Ndufs2 Aldh2 Dap3 Otos Fbxo34 Ifi204 Cbx1 Rgl1 Pdgfd Snrpd1 Zfp763 Ywhaz Card6 Vipas39 Dtx1 Ganab
Nkx1-2 Thyn1 Dus1l Exog Pgk1 Cplx3 Lepr Nr1h2 Flcn BC016579 Stum Ctif Gns Mpp3 Ankzf1 Tbc1d12 Rnh1 Chd2 Prr23a1 Tcf4 Kifbp S100a13 Rwdd2b Slc1a2 Smndc1
4930447C04Rik Uchl3 Tmem186 Dkk4 Bace1 Smad5 Plaat5 Dmwd Col4a5 Furin Dnajc14 Lmf2 Cops6 Mboat4 Pmm2 Fxyd3 Rab6a Kctd13 Med27 Nck1 Pde11a Pax8 Spink2 Kat6b Chmp4b
Btg2 Cep152 Gm26938 Hdgf Ccdc40 Mff Kremen2 Spata31d1d Chd7 Tgm3 Ccn2 Cmtm3 Celf3 Rps3 Csnk1e Slc22a23 Ighv8-2 Zc3h18 Cyb5d2 Spata31d1b Trim16 Castor1 Kif20a 1700009N14Rik Mgst2
Porcn Fndc7 Ccnd2 Dyrk1a Trim62 Mlph Ark2n Nop56 Nkpd1 Lhfpl6 Fundc2 Syt9 Lrrc3 Bcl2l14 Cdc42bpb Gnat2 Pigl Emp1 Slc25a40 Smim29 Rai2 Letm1 Zfp946 Anks1 Snx1
Itprip Yes1 Coa5 Cttn Map3k5 Hacl1 Tex261 Stat6 Dph2 Gstm4 Cdk5r1 Il11ra1 Ranbp1 Slc6a7 Ilk Pllp Acat1 Dpep3 Gga1 Rnf207 Cyp2r1 Creb5 Larp4 Bsn Pla2g7
Zfp821 Kazn Slc37a3 Kng1 Cct8 Harbi1 Slc16a13 Slc5a2 P2ry6 Oxsm Slc36a2 Gm14418 Ndufa12 Spint2 Smpd1 Zfhx2 Slc35a5 Srrm3 Zfyve28 Lvrn Lpcat4 Ulk3 Zbp1 Atp5mc1 Kitl
Smarcc2 Polr2d Tpm4 Nrg4 Pgap1 Xbp1 Dnaaf19 Herpud2 9030624G23Rik Zbtb12 Cacna1i Trp53inp1 Ccdc157 Zfp609 Ttll5 Drap1 Atl1 Naxe Tgfbr3l Il12a Pkig Pgs1 Ciao3 Qtgal Ints1
Cep63 Vwa5a Rcsd1 Mthfd1l Mucl3 Capsl Smap1 Lhb Ipo9 Asb10 Armc7 Tmem147 Nle1 Moap1 Ankrd44 Cracd Gm6658 Gm21985 Becn1 Ercc6l2 Mto1 Shisal2a Yy1 Dhx33 Thumpd3
Atp10d Cbx2 Taf5l Epha5 Rassf3 Ruvbl2 Ttc34 4933428G20Rik Cd2bp2 Arhgef40 Vps53 Klhl35 Cirsr Stx7 Btd Fndc5 Cfap57 Srd5a3 Zfp874a Gm10644 Rusf1 Gm14326 Eps8l2 Txndc16 Rasl11a
Mta2 Hexim2 Rab11fip5 Npm3 Slc25a48 Ipo4 Myl7 Idh3a Mmp24 Gsto1 Sema3f Atp6v1a Ell2 Thumpd2 Alox12 Greb1 Gm10717 Mlf2 Prss12 Rps6kb1 Lmo7 B4galnt2 Cibar1 Ankrd28 Akap9
Tnfaip8 Ppm1f Slc39a9 Ndufaf6 Oas2 Nuf2 Dhrs9 Mlst8 Crlf2 Rpain Icosl Wdr41 Pank4 Serhl Plekhg4 Scyl1 Trim34a Klhdc2 Actn4 Anapc16 Vta1 Blcap Rpl36a Lcorl Colec12
Ints13 Zcchc24 Clspn Rps11 Ppp3cb Mtres1 Zbtb48 C2cd2 Cdnf Mvb12b Haus5 Cadm2 Klf13 Ikzf4 Ddost Sar1b Tpbgl Cdc45 Usp33 Rab34 Nhej1 Rpl35 Fbxl19 Gm9925 Dab1
Oas1c Slc39a4 Chmp4c Slc27a4 Fas Gm9903 Fbxo25 Mbnl2 Mblac1 Spats2 Aplf Zic3 Gabpb2 Slc18a1 Oas1g Gabrq Ginm1 Soat1 Tsnaxip1 Spc24 Taf1d Dhx15 Ppp4r4 Plaur Nek7
Cks2 Paxx Psmb7 Soat2 Cdc20 Anxa3 Snx14 Rec8 Atxn10 Myh9 Klf15 Klf2 Pcdhga1 Dnah7a Atp11b Cdk20 Uvssa Tgfb2 Des Prxl2b Bmi1 Ociad1 Mt1 Dusp6 Erbin
Mios Purb Fgd3 Dennd11 Acbd6 Pde4b Zmym2 Casp4 Hibadh Prrx2 Raet1e Map7d2 Rp9 Mideas Sephs1 Atrn Prepl Larp1 Fbxw9 Fam174c Nudt4 Lca5l Sez6l Jtb Trim12a
Zim1 Ncoa2 Tigd5 Olr1 Sprtn Safb Kcns3 Anks1b Cmpk1 Henmt1 Cys1 Lrrc17 Lgi3 Prrt4 Frs2 Nif3l1 Stc2 Rogdi Gid4 Zbtb1 Spr Pdzd2 Gcgr Dmrtb1 Fam81a
Ahctf1 Tlnrd1 Myt1l Glis1 Atg10 Kctd2 Tfap4 Tcea3 Bcorl1 Gpx7 Mtdh Klhl11 Pjvk Ly6g6d Myorg Rbfa Zfp764l1 Sowaha Tmem209 Nos1ap Ano3 Zfp706 Uqcc1 Cntnap2 Pibf1
Gm20449 Ldlr Rpf2 Pno1 Slx1b Rassf6 Zfp263 Spata6l Fchsd1 Acsf3 Tmem191 Slc30a2 Trpm8 Ap3s2 Ehf Faim Lipt1 Gm2381 Kctd4 Gna15 Pnn Mrpl49 Rad51d Tor1b Sox1
Slco1a5 Ccdc59 Maf Cstdc2 Meis2 H2-T5 Med20 Trim44 Itga8 Prr14l Btbd1 Polr1d Bad Samd15 Tnfrsf10b Tff2 Fam171a2 Col8a2 Slc25a51 P2rx5 Ramp3 Col22a1 Wtip Arpc5 Spo11
Ncaph Abca3 Rrad Pigyl Ppp1r12b Shisa6 Cnbp Mpv17l2 Cyhr1 Acadl Ttc5 Gtf2h1 Zfp345 Ranbp6 Utp25 Trappc4 Cstf1 Tmem135 Scarf2 Ppp1r3b Slain2 Plekhm1 Sprr2k Dbil5 Mst1
Cthrc1 Nsmce3 Surf1 Bivm Stk3 Denr Cdk9 Rab21 Chst3 Cstf2 Tomm22 Ice1 Slc35a4 Mad1l1 Vldlr Wbp1l Clp1 Ttpal Cenpx Elob Mat2a Khdc3 Ddx39a Gm2a Exo5
Lrp2bp Sdhaf2 Mrrf Nectin1 Myo9b Cyfip2 Myo7a Cttnbp2nl Prr3 Eif6 Gm5444 Zc3h11a Ak6 Vps37a Mrps11 Gcat Mosmo Lrrc57 Cth Pak2 BC051142 Arhgap45 Sacs Pnpla3 Ap5b1
Pomgnt1 Ankrd13d Smu1 Bcat2 Trappc13 Fam169b Lsm8 Kdelr2 Vsir Cbfb Actr2 Mcl1 Bhmt2 H2bc12 Hoxd12 Rnf4 Zmiz2 Pou2f1 Snph Dnajc2 Axdnd1 Abhd2 Nat8f1 Appl1 Pkd2l2
Kif16b Tssk3 Ptchd3 Nubpl Add3 Rhpn2 Igf2 Got2 B4gat1 Anxa11 Commd1b Rgs12 Arhgef7 Sh3bp1 Cks1b Prps1 Stk32c S100a11 Tmem214 Tmem198 Cdkn1b Sumf1 Rb1cc1 F8a Lrpprc
Dpf2 Calb1 Amer3 Mei1 Sntb1 Rsu1 Itpr3 Tbc1d23 Sec11c Heg1 Eif3c Bnip3l Kif18a Ldlrap1 Rnase4 Meox2 Cdh3 Srf Mpv17l Cnot9 Pcdhb3 Mims2 Ankrd52 Usp2 Atp6v1g1
Ankrd37 Dnd1 Gpr176 Gucy1a2 Rasa1 Vstm2a Anapc2 Styx Sec22a Znfx1 Zfp866 Cblc Cbr3 Ttll13 Clns1a Lmod1 Sf3b1 Ndufaf1 Tmem80 Cntnap1 Dnajc16 Per2 H2bc7 Nr1d2 Ca2
Cnot6 Igsf3 Npl Zdhhc7 Derl1 Pik3r1 Cyp27a1 Ergic2 Tspan2 Rtcb Top1mt Inka1 Ppdpf Cdc42 S1pr5 Srpk1 Sdc4 Nmt1 Plekha7 Psma4 Leng9 Gal3st1 Cdc7 Tulp4 Ephb3
Mapk12 Lrrc8c Pld6 Atg14 Atp2a3 Or52n4 Pls3 Tmem132b Erh Rpa3 Nufip1 Ptrh1 Ptpdc1 Nckap1 Iqcb1 Mcmbp Tk1 Enpp4 Pde8b Zc3h12b Tex264 Pttg1ip Fabp5 Acaca Snapc5
Rad51 Trmt1 Cnr2 Mettl25 Ndufb7 Cox6b1 Ppp1r18 Lztr1 Ppp1r9b Eeig2 Actr8 Snrpa Bace2 Calm1 Eml5 Dedd Slc41a2 Hilpda Slc66a3 Ogn Invs Zfp41 Bod1 Irag1 Hacd1
Nectin3 Asap3 Mboat1 Ighmbp2 Gga3 Rftn1 Ctdp1 Nme2 Klhdc1 Mtg1 Tent2 Cpne1 Tsen34 Uqcrc2 Sema3g Ccnj Oprm1 Pigq Tmem68 Trmt6 Nqo2 Inhca Kcnd1 Hars1 Rrbp1
Zfp36l1 Spata1 Egr4 Gin1 Alg14 Polr1e Xpnpep1 Eif2ak3 Rasl12 Stc1 Pole Pramel1 Taok3 Ldha Foxred2 Atxn2 Marchf10 Sv2b Alg10 Liat1 Ifitm7 Slc35f5 Arhgef37 Wnt2 Batf3
Spata4 Tm6sf2 Etfbkmt Pbxip1 Gkap1 Calhm5 Jmy Pnrc2 Setd5 Emc4 Ndufs6 Tardbp Cpped1 Ift38 Pmpca Gm9945 Lbp Eif1 Tha1 Ahcyl1 Zfp846 H2-K1 Ppm1a Dgkb Slbp
Top1 Top3b Tmem184b Pgr15l Nbeal2 Hapln4 C2cd5 Gnaz Trpa1 Large2 Acadm Prkce Armc9 Zfp184 Mmadhc Spag6 Utp6 Rbks Tie1 Rab8b Tdrd9 Sox13 Acp5 Lrrc61 Arhgap42
Slc5a6 Fchsd2 Zdhhc5 Plcd3 Gm28036 Nckap5 Aldh4a1 Prorsd1 St6gal1 Acyp1 Mamld1 Ttll10 Rdh14 Zfp663 Nol10 Fam234a Xpc Fam98b Cit Spi1 Cenpb Plekha1 Hopx Kbtbd7 Cacng1
Mpzl1 Gpam Fam228b Ddx42 Gabre Ptges2 Ccl7 Ccdc47 Frrs1l Ankrd63 U90926 Cyth3 Lonp1 Dync1li2 Cfap91 Hmbox1 Ccl27a Mllt6 Epha3 Slc26a2 Hddc3 Serpini1 Flt1 Gpr157 Rhot1
Npas1 Efcab10 Fam131c Arhgdib Phyhd1 Arhgap4 Nlrp3 Srp68 Kctd20 Eri1 Gpr12 Enho Ubn2 Ece1 Tec Hmx3 Sting1 Scn3b Bri3 Gm3468 Rnf208 Gng3 Urm1 Mei4 Grik5
Ctnnbl1 Stimate Foxn2 Cryz Maged1 Vrk3 Chit1 Josd1 Socs2 Camta2 Lyrm2 Nsun2 Ei24 Rab3d Arid3a Dnali1 Galnt17 Foxc2 Rnf113a2 Itprid1 Usp22 6430548M08Rik Mrpl27 Ppfibp2 Gm9
Adcy8 Marveld1 Aplp2 Kcnb1 Rala Ints3 Gabrg3 Dll3 Rab11fip4 Itfg1 Marchf7 Lhx2 Myo1e Drc11 Lrrc36 Foxi3 Ccdc62 Rnf5 Inf2 Gng10 Banp Cacul1 Dusp12 Flii Adam1b
Peg10 Slc5a11 Ppp4c Cdk2 C1qtnf6 Spidr Smc1a Septin7 Gnas Sh3bgr Islr Rasgrp1 Agpat5 Wsb1 Zfp189 Cnr1 Aaas AA986860 Hnrnpdl Lman2l Ccdc85a Sars2 Dtx4 Sp3 Mettl1
Dstn Desi1 Arsb Relt Rab3ip Cfap126 Praf2 Rgs3 Cxxc5 Slc35a3 Cmc1 Upp1 Lcp1 Ska2 Nmral1 St3gal4 Arpc2 Adora1 Mcrip1 Ncapg Nek2 Atg101 Mrps12 Stxbp4 Smarca4
Dnal1 Dennd2d Commd10 Tulp2 P2rx1 Rrp7a Pnliprp2 Ppp6r1 Calca Abhd3 A730061H03Rik Ly6g6e Tmem215 B3galt5 Phb2 Nisch Cggbp1 Mettl15 Cspg4b Tenm4 Golt1b Ajm1 Nvl Paqr8 Tbx4
Map1a Pi4k2a Ikbip Phactr1 Ltbr Slc45a3 Smarca5 Taco1 Wdr54 Mdm2 Mkrn3 Tfap2e Tbca Usp54 Slc5a4a Mex3c Ptprg Fam221a Stim1 Lrp3 Pcdhb8 Mettl14 Traj28 Cyb561a3 Gnai3
Ptprd Itgav Septin8 Pik3ca Cox5a Add1 Galnt15 Atp5f1e Arhgap18 Cmas Trim54 Majin Zfp36l2 Ier3ip1 G6pdx Serinc2 Sgk1 Stau2 Timm17b Gmfg Cd79b H2-T22 Iqck Tkt Zfp943
Slc9a3 Polr2e Tasor L3mbtl2 Pcf11 Cacnb1 Zdhhc8 Angpt2 Serpine2 Psma3 Grin2b Ppp1r13l Trim26 Mapt Nktr Hoxd4 Arfgap2 Tecpr2 Tlcd2 Mrpl39 Stard9 Bltp1 Prpsap1 Ppp2r5d Thg1l
Grhl3 Trmt112 Pfkfb1 Tbcb Brd4 Spata32 Gpr85 Tars1 Btbd6 Gtf3a Tnpo3 Gse1 Slc25a36 Abca13 Trpc7 Por Matcap1 Glce Rpl9 Ifngr2 Med9 Cinp Depdc1a Gng13 Phlpp1
Senp8 Tango2 Ttc21b Supt3 Acot12 Slc2a10 Bsnd Mapk10 Lrrc1 Igsf8 Slc35a1 Hinfp Lima1 Fah E130116L18Rik Nuak2 Nampt Spdye4b Fcmr Rwdd1 Tmem204 Macir Pgd Pigs Nckap5l
Casz1 Mlana Zfp229 Vdac1 Myo1b Hoxc8 Nfic P3r3urf D930048N14Rik Taf1b Sigirr Metap2 Acad10 Tle2 Rab6b Tns2 Lcmt2 Tex15 Upk3bl Gpx3 Scai Chst8 Pym1 Oit3 Spink10
Kcnt2 Adam22 Slc38a2 Pde10a Ufsp1 Tmem63b Tnfrsf1a Ccdc177 Cd55b Zdhhc6 Luc7l2 Fam186a Xaf1 Snupn Slc35e2 Stt3a Stambp Wdfy3 Mtmr12 Cish Txnl4a Sult5a1 Sh2b3 Gsto2 Dbnl
Vasn Nomo1 Gfod1 Cdk16 Edf1 Dhx57 Cldn4 Lyar Nudt2 Nkx6-2 Sec24a Akip1 Ahsa1 Sec23a Ppp4r3b Myadm Carmil1 E2f4 Mpi Tmem259 Intu C1ql4 Bcl9 Tax1bp1 M6pr
Dhx29 Elmod3 Ube2i Noxa1 Osbpl10 Gucd1 Smarcb1 Shc1 Il3ra Pim3 Lgals1 Zfp799 Cbln3 Fahd2a Pdrg1 Cdk19 Ctbs Dnajb3 Stpg1 Phtf2 Usp8 Prkn Pum3 Haus7 Zbtb24
Zfp707 Mkln1 Retreg2 Asf1a Sult4a1 Pitpnb Dnm2 Twnk Gstm2 Nuak1 Tpd52l2 Brcc3 Gdpd1 3110070M22Rik Hibch Wrap73 Gpi1 Ndufs4 Setd1b Bzw1 Itpr2 Sycp2l Gmnn A930002H24Rik Ippk
Hira Prkcq Spaca1 Tepsin Zw10 Dok2 Nphp1 Pvr Rhoq Pck2 Tspan6 H2bc21 Gm6899 Pcdh1 Ppme1 Mapk8ip3 Gm10382 Fbxl2 Hmg20a Manf Serp2 Usp1 Dbr1 Slc16a9 Spc25
Rdx Hoxa3 Exosc4 Il23a Ap3m2 Suclg1 Cyth1 Pip4k2a Dcaf4 Zfp622 Slc25a24 Max Mfn1 Csrp2 Hnrnpa2b1 Plxdc2 Pgap3 Inafm1 Zfp1003 Gal3st4 Morf4l2 Arhgef16 Insrr Grk4 Jmjd4
B9d2 Dnajc17 Rars1 Acrbp Stat5b Rpl5 Vcpip1 Klhl7 Akirin2 Txnl1 Atp6v1g2 Mycbp2 Unc5b Rad52 Hdac5 Acd Kcnmb4 Evc Nid1 Aida Tanc2 Pex13 Zfp729a Tbc1d5 Dusp26
Nop58 Aacs Atp6v0e2 Galnt3 Slc12a7 Ptf1a Galnt1 Pus10 Ngef Sncaip Scd1 Nsd1 Arpp19 Rabgap1l Cacng8 Fam219a Spring1 Iqcc Cdk11b Tm9sf1 Dcun1d1 Serpinb6a Csf1 Slc25a46 Rps6ka1
Ralgapb Kansl1l Fcgrt Mmp28 Tph2 Marchf2 Vps33a Poll Smad2 Kcnj11 Spon1 Zfp74 Dlx4 Myo3a Esyt1 Marchf11 Asap1 Prkx Jph1 Chka Dsel Ubap1 Cul4a Gpatch3 Mcfd2
Dusp11 Lrrn4 Ier5l Pgm1 Dvl2 Atp1b1 Gatd3a Mphosph10 Eef1akmt1 Susd6 Bop1 Mga Zfp40 Ppig Ptpn11 Osgin1 Zfp112 Ttc29 Fam76b Nexn Btg1 Hap1 Zfp81 Ola1 Sacm1l
Grk5 Fbxo4 Bbof1 Sh2d5 Ahnak2 Srxn1 Rassf4 Grik3 Nfil3 Pcsk1 Rras2 Scara3 Esyt3 App Wasf2 Mllt11 Polb Bet1 Rnaseh2a Cdk5 Pcdhgc3 Zfp518a Fry Pknox2 Rps14
Hsf2bp Rbck1 Stxbp6 Lrfn3 Spns2 Usp27x Map3k21 Zmynd12 Rhbg Ebf2 Clpx Ddx19b Fam120b Zbtb7a Gulo Kmt2d Galk2 Mrps7 4930550C14Rik Cdh11 Cerkl Usf1 Il1r2 Amfr Naga
Dpp8 Cfap61 Psma2 Naa40 Decr2 Mfng Exoc2 Eif3f Bnip2 Bzw2 Tatdn3 Cfap77 Mrpl19 Eno4 S100a5 Rfesd Hdac11 Scnn1a Clcf1 Fn3k Chrna7 Tmbim4 Irf2bp2 Spire2 Ttll6
Ccnh Atg5 Mex3a Dnah14 Spop Cd74 Spmap2 Rln1 Kif5b Zfp777 Nlgn3 Trhde Cenpk Polr3f Sh3yl1 Ccdc141 Lmbr1 Enox1 Zkscan17 Mad2l1bp Hmgn2 Ednra Cops2 Med28 Lrrc40
Slf2 Cers6 Ttll3 Anapc15 Cfap52 Smoc1 Rab4b Msh5 Baiap3 Ppia Svop Crebrf Gabrb1 Ambra1 Pigw Foxred1 Klc4 Notum Bend6 Angptl2 Cyrib Cd68 Cyp51 Nup210 Tmem128
Selenoo Gscdt Sfrp4 Zfp12 Atp6v1d Ap2a2 Fgfr3 Lrrc7 Usp42 Dll4 Rnpep Lrch1 Popdc3 Bspry Mettl8 Atp8b5 Lyrm9 Prr23a2 Kifap3 Bsx Plod2 Ppm1d Smc5 Rap1gap2 Stn1
Dmpk Nt5dc1 Scyl3 Daam1 Rps24 Chd8 H3c1 Psors1c2 Sugp1 Hspa14 Ggcx Glra1 Limk1 Parpbp Pex5 Npc1 Clpsl2 Epb41l5 Pi4ka Pxn Chadl Fbxw8 Ccdc86 Cdca3 Aldoc
Crtc3 Tbl1x Ehd1 Hnrnpu Ift56 Xpot Larp6 Elovl3 Angpt4 Selp Pkmyt1 Ddx3x Galr3 B3gat3 Trir Zfp322a Mafa Alas1 Neil3 Dhx35 Ypel5 Kdm5d Adgrb2 Syn1 Piwil4
D6Ertd527e Mrps18c Hycc2 Asb1 Adam11 Agxt P3h1 Afdn Fbxw7 Ciao1 Rtl5 Cbr1 Irf2bp1 Cdc73 Arvcf Cnksr2 Smtn Rbm15 Snrnp25 Pde4a Fam53a Ranbp17 Nanos1 Zfp143 Acot8
Tmed10 Sugt1 Ammecr1 Tmem177 Slc35d2 Mospd3 Mecr Trappc1 Gtf2ird1 Abcb8 Aadat Dcbld2 Psmd11 Ccdc85c Rbfox2 Anxa7 S100a3 Acy3 Zfp119a Aebp1 Slc50a1 Rmnd1 Cd80 Pgrmc2 Limd1
Sumo3 Zfp820 Pgam1 Bean1 Mmd2 Ascl2 Igf1 Stx1b Ankfy1 Lin28a Rimklb Gata5 Misp3 Cdk4 Myo5b Slc25a32 Plxnb2 Aldh18a1 Kcnh3 Tapbpl Fam222a Mcee Iftap Thap11 Ckmt1
Timp4 Erlec1 Igsf21 Penk Mrps5 Parp3 Otud5 Wnt5b Nsmce2 Dapk3 Taf11 Atp6v0c Serpinb6b Miox Necab2 Fzd9 Rnf139 Nupr1 Smarcc1 BC024978 Mreg Nfkbib Stx8 Agtrap Klhl21
Chtf18 Zfp709 Tspyl4 Spink13 Slc38a9 Apold1 Npnt Kif20b Zfp449 Copz2 Atp6ap2 Fignl1 Tmpo Ggact Wscd1 Ppan Zfp746 Nes P4htm Zfp738 Rhobtb2 Pef1 Ptpre Prg4 Atp5pf
Csnk1g3 Snu13 Pcsk7 Fzd1 Mcts2 Bdkrb1 Rpl10 C130032M10Rik Ica1 Snx19 Cep104 Aifm2 Zfp473 Tmem42 Trio Asb13 Crybg1 Mbd6 Ccnyl1 Samd1 Zbtb2 S1pr2 Yars2 Apoc1 Fn1
Mims1 Il1rn Serinc3 Dynlt1 Phf6 Scn4b Kctd21 Zmynd10 Fbxo9 Large1 Dmxl2 Pfkp Rspo2 Thbs4 Cirbp Cacna1b Cfdp1 Spata2 Slc29a1 Scn5a Scn3a Zfp839 Ptgir Sec24c Rfc1
Meioc Trim2 Ripk3 Acot1 Dtl Cdc25c Eif4ebp1 Rsad1 Mrpl46 Smim26 Ccl9 Ndufaf2 Epc1 Man1c1 Dnaja2 Gria2 Tubb2a Trim71 Alg8 Plxna4 Zfp809 Phf12 Rcc1 Cd2ap Mndal
Ripk4 Snhg11 Cab39 Pla2g4a Chic1 Dcaf15 Pax5 Selplg Wdr17 Gja4 Fastkd3 Tspan18 Tnfrsf19 Ftsj3 Zbtb14 Sncb Ppwd1 Fgd1 Maskbp3 Idh1 Gm11116 Eef1b2 Atp5mf Tfip11 Gpr155
Rab1b Cyb5r4 Dleu7 Cage1 Ptges3l Atp5mc2 Gas2 Pten Fsip2l Lancl2 Sez6 Tmc4 Eps8 Sik2 Gtf3c2 Sqor Khsrp Crkl Cops3 Papola Ppp2r1a Fanci Hnrnph3 Hspd1 Phxr4
Csf2 Zfp691 Cnot1 Vps8 Trub2 Zbtb33 Cep85 Tmed1 Pafah1b3 Borcs6 Arhgef10l Xylt2 Parva Ulk4 Slc25a42 Fgg Lif Cpox Ifnar1 Btbd16 6030469F06Rik Fkbp15 Sesn2 Fbxl5 Erg28
Ckap2 Celsr1 Prrt1b Tmem229b Xrcc4 Fbxo3 Vegfc Tmem201 Hps1 Parm1 Usp31 Lrmda Gng4 Cdx2 Gm20517 Dlgap1 Pigx Fam25a Ccnq Ocrl Snx8 2310061I04Rik Hs3st5 Agps Fkbp10
Sphk1 Zbtb20 Myo1h Tcof1 Cds2 Wdr5 Sgcd Wdr26 Samd5 Fhod3 Gm29394 Col20a1 Nipsnap2 Bpgm Zbed3 Dnph1 Ccl20 Aurkc Nek8 Shpk Cdk6 Eef1akmt4 Gipc3 Tgfa Ppl
Ddx10 Psmb9 Gimap9 Sox30 Ptgdr Mxra7 Rps13 Rnf112 Sod3 Cdk2ap2 Elf5 Esrp2 Ccdc71 Sv2a Pea15a Csk Milr1 Tln2 Eif1a Gm4861 Ndufb3 Ttc39c Plekha8 Sox4 Slc18a3
Pex3 9430015G10Rik Tada2b Gja1 Ikbkb Kiaa0895 Ctsh Cyb5b Lrrc8e Kcnab2 Slc30a1 Gm10308 Otulin Lyplal1 Zfp759 Map1lc3b Snrpe Efhc2 Aldh1a2 Fam91a1 Cacna2d3 Cox7a2l Zfp275 Acp2 Noto
Rbis Pnpla2 Smcr8 Aimp2 Kcnq1 Thada Camk2g Dpf1 Supv3l1 Slc6a3 Nap1l1 Jagn1 L3mbtl1 Slc30a3 Dlat Pxmp2 Crip1 Prkra Umps Htra2 Myo15a Ca11 Scyl2 Coasy 3300002I08Rik
Map3k1 Gm49486 Pcyt2 Sil1 Ppp2cb Tma7 Cdh23 H2bc9 Chchd3 Mri1 Arpc1a Polr2g Irf3 Bhlhe41 Tomm40l Zfp597 Tspo Nos1 H2-T23 Gstcd Kcng1 Cep89 Zdhhc3 Cebpg Spmip7
Vwa2 Diaph2 Bcap29 Stk35 Slc25a5 Eif3e Espl1 Fkbp7 Fam169a Traf7 Tmod1 Ndufv2 Tnfsf9 Gcdh Stk17b Npb Rbsn Wnt4 Snx6 Hnrnpa0 Ndufa9 Aoc3 Zfp787 Pigz Adam15
Mdh2 Rap1gap Atad2 Cryaa Spaca6 Tut1 Kin Slpi Rps20 Sestd1 Hoxb7 Rab42 Snx16 Hoxc9 Stxbp2 Prr5 Wdr4 Dcdc2b Chchd2 Otogl Ric3 Mtus2 Ikzf3 Rpl27a Pm20d2
Hivep1 Rsph4a Drd2 Cfap144 Rfx8 Arhgef26 Rab5b Sdk2 Tm9sf5 Dtx3 Clptm1 Otp Gzf1 Cryba4 Art3 Zfp850 Slc26a7 Ppef2 Ube4a Slc1a3 Arid5a Znrd2 Rpl13a Rufy3 Mrto4
Zscan21 Cmtm8 Dnajb14 Hook2 Atp5f1d Pcdhga11 Vps35 Rpl37a Itpk1 Orc2 Timm8a2 Rrn3 Twist1 Klhl15 Syk Sp1 Ncdn Spsb2 Phtf1 Hcn3 Bub3 Dcun1d5 Pvalb Tnfaip6 Slc38a12
Mrpl22 Nectin2 Mgme1 Ndufb8 Slc6a6 Trp53rkb Zfp160 Kazald1 Erbb3 Sap30 4933424G06Rik Fuca1 Bcam Cfap46 Jdp2 Ppp1r35 Grk3 Ssh2 Slc41a1 Zmat1 Dmxl1 Hook3 Kcnip2 Nppc Prima1
Edaradd Gtpbp1 Ripor1 Pml Gtf2a2 Vmn1r4 Tmem229a Abce1 Rab3gap1 Rassf10 Spon2 Pcyox1l Irak4 Khdrbs3 Rbbp8nl Ruvbl1 Mboat2 Gpn1 Wdr36 Ppp1r11 Atrip Abtb1 Dmac2 Yjefn3 Aanat
Prkci Ocln Tmco1 Chrnd Slc13a2 C1qa 1700003F12Rik Inpp5a Stpg3 Dusp5 Strn3 Eml6 Spryd3 Higd2a Aloxe3 Baz1b Shc3 Vcl Cfap70 Lsamp Rhobtb1 Tg Elp4 Prtn3 Megf9
Grk2 Epha7 Peli2 Ffar2 Grip2 Vwf Mbp Ube2m Nbeal1 Dennd1b Wac Ifi27l2b Rasgrp4 Tnfrsf13b Ttc32 Tigar Ctnna1 Rad17 Urah Sdhc Rnf145 St6galnac4 Gsg1l Gm28051 Oxr1
Nt5c Zbtb9 Adrb1 Gm28539 Snx12 Gm21411 Rpusd2 Dhrs13 Kat2a Frg2f1 Hint2 Taf6 Fars2 Tgfb1 Zcrb1 Gm20509 Fgf18 Mfap1a Atp2c1 Ing4 Mrs2 Adgra2 Trim8 Ddx52 Mfsd1
Mphosph6 Pdlim2 Slc7a2 Klhl32 Fbxo46 Rspo4 Btaf1 Tmprss4 Gemin7 Paox Klc2 Xiap Ube2q2 Map2k5 Efhc1 Hoxb1 Mnd1 Aldh1l1 Tcf7l2 Mbtd1 Fbxl8 Ttc9c Nudt8 T Myo19
Zfp563 Fbxo41 Use1 Acad12 Nopchap1 Gtf2ird2 Bet1l Cox8a Mrps27 Paxip1 Tvp23b Ifngr1 Pofut2 Fads1 Ube3b Ptpn5 Xrcc6 Slc6a2 Ankmy1 Mrpl37 Klhl12 Baiap2l1 Stk32a Ing1 Actrt3
Qpctl Mknk1 Rab36 Rbp4 Lrr1 Ankrd9 Zfp646 Cp Kansl2 6430550D23Rik Foxl3 Slc47a1 Cdh17 Zmat2 Zscan29 Cd59a Xrn1 Zfp454 Zhx3 Fastkd1 Gsx1 Foxo1 Zfp110 Cr1l Abhd4
Prss46 Tube1 Hpgd Rp2 Ap2m1 Rab37 Uspl1 Sgtb Ripk1 Fbxo47 Psen2 Gm43720 Bex1 Mcm3 Dusp28 Rpn2 Satb1 Hook1 Sema5b Mthfd2l Rasef Kxd1 Fmo4 Gnptg Rexo5
Polr2i Hsd17b14 Grsf1 1810024B03Rik Med24 Zc3h14 Jpt2 Csnk1g1 Chp1 Nmrk1 Hus1 Hip1 2900026A02Rik Ubb Egflam Pglyrp1 Bloc1s1 Nip7 Mis18bp1 Cdk5rap1 Kdelr3 Vcp Orc1 Prim1 Wdr45
Mks1 Zswim8 Adprs Actr3b Rabac1 Ccar2 Lrrd1 Ilf2 Vps4b Zfp988 Nup133 Zfp169 Tmem216 Opa1 Cnot11 Zfp715 Il22ra1 Rabggta Galnt4 Gopc Txnrd1 Neurl3 Adhfe1 Enpp5 Man2a2
Rbm39 Trim80 Mageb3 Nup50 Vac14 Ciao2b Letmd1 Naf1 Psmb3 Stom Disp3 Dok4 Polr1f Deptor Btbd9 Prob1 Serpinb8 Paip2 Samtor Ppp2r5e Ccdc3 Cpsf3 Eif3j1 Krt8 Larp4b
Manba Slc19a2 Fancd2 Git1 Pfn2 Ankrd26 Nalf2 Cmc2 Oas1b Gaa Cldn1 Spg11 Fam76a Nfkbil1 Cmtr2 Fhip2b Zfp51 Pnma8a Trim41 Rbm15b Lias Sirt3 Cep290 Atp13a2 Riox1
Arfip2 Cnst Ntaq1 Cnrip1 Spdl1 Tpt1 Msrb3 Bicc1 Lamb2 Zscan20 Btn1a1 Pms1 Zyg11a Syngr2 Psmb5 Sipa1l1 Stradb Yipf1 Sco1 Tax1bp3 Rbm44 Meis3 Bambi Tspyl1 Tmem91
Spata24 Copb2 Esrra Bbx Mcemp1 Vwa7 Frem3 Tbkbp1 Uqcr10 Lrig2 Dqx1 Slc31a1 Rrs1 Hoxb6 Polg2 Crbn Cep295 Mre11a Amotl1 Zmat5 Ica1l 1700064H15Rik Dlg3 Peli3 Ablim3
Fam3a Immp1l Kcnh6 Lbr Polr3e Elmod1 Nrp1 Stx6 Oxld1 Adgre5 Sack1d Lrrc8d Ints2 Msh3 Catsper1 Zfp954 Sap30bp Fam50a Polr2k Elf3 Sack1f Lef1 Proser1 Dpp6 Klhl2
Rerg Ddx6 Acat2 Noazfp Sun1 Med13l Lrrc59 P3h3 Dync1li1 Chkb Rcbtb1 Aph1c Adprh Pgf Coa6 Nme9 Zfp367 Slc1a6 Cryab Ppa1 Bbs12 Rxra Mcph1 Pmf1 Sos1
Srms Prkrip1 Ikbkg Spred2 Snapin Hcfc1r1 Cnnm1 Rhbdd3 Zfp612 Smim11 Qser1 Pofut4 Oas1h Evi2a Slc12a8 Kcnt1 Suox Angptl1 Cdc14a Mcur1 Ccdc77 Ccdc171 E2f1 Golgb1 Gm43517
Aldh16a1 Tspyl3 Gm42878 Pnck Zfp513 Ccdc186 Steap3 Slk Srp72 Fez1 Khk Mgmt Slc12a9 Ormdl3 Nr2f1 Gpbp1l1 Fnip2 Arhgap28 1700069L16Rik Ss18l1 Prss48 Reck Prmt8 Crtap Arih2
Taf13 Sbds Mmab Phox2a Slc25a12 Ddx31 Dlx3 Tmc8 Acy1 Ift88 Eci1 Slco4c1 Cul2 Pank3 Dusp2 Gtpbp8 Clca3a1 Gnai1 Tpm1 Ccdc124 St14 Slc6a13 Fignl2 Plekhg1 Cartpt
Sptbn4 Mrpl51 Vps35l Usp14 Psmg4 Birc6 Flt3l Cops4 Fndc11 Zranb3 Tmem67 Hykk Spred1 Dlg5 Rhou Adap2 Acot2 Mindy4 Abcc10 Acad11 Ddah1 Nkd1 Vps13b Crtac1 Jazf1
Kctd12 Fer1l4 Bmp4 Rbm12b1 Cyth2 Eef1akmt3 Has3 Foxl2 Chaf1a Pfdn2 Traf3 Gm29609 Ube2j2 Lin9 Tspo2 Myo10 Txndc5 Faap24 Dda1 Reep4 Tmem63c Wipf3 Cacna1e Ctf1 Lin7c
Bgn Immt Pgrmc1 Mrps17 Rps23 Depp1 Pycr2 Npat Amd1 Gata3 Gar1 Ccl2 Scamp3 Gnao1 Ppif Adck1 Wdr83 Fermt2 Wdr46 Fads6 Gm37988 Cep120 Tmx4 Sowahc Etfrf1
Borcs8 Gcnt2 Spata33 Tinf2 Fktn Cep57 Scgb1c1 Frem2 Hps6 Parp12 Zfp984 Rnf40 Noc2l Irs3 Uhrf1 Batf2 Fam50b Rps19bp1 Slc49a4 Pax2 Accsl Lmtk3 Tomm6 Sntb2 Dera
Chchd5 Sack1b Cfap251 Crppa Tcf3 Evl Irs2 Arglu1 Ndrg1 Ap2b1 Pdlim3 Asrgl1 Hoxc4 Arhgap19 Smim10l2a Cetn2 Spout1 Ubox5 Rnf213 Pitpnm2 Stox1 Whamm Golga2 Npc2 Dtymk
Hs3st4 Pign Specc1 Itm2c Zmym4 Evi5l Mt3 Lzts1 Mfn2 Phyh Rprd2 Polr3gl AU041133 Tubgcp6 Iqsec1 Plpp3 Sfxn4 Dgkg Vma21 Hsph1 Desi2 Arhgef1 Trp53bp1 N4bp2l1 Gpsm2
Ckap4 Myo6 Capn1 Pgpep1l Asb7 N4bp3 S100a4 Zmynd11 Cdc42se1 Sdcbp Sox11 Washc4 Hmg20b Gpsm1 Itgb5 Cdadc1 Ankrd29 Cbln1 Mrm1 Cdk5rap2 Sgip1 Afg1l Cd164l2 Abi2 Fgfbp3
2310033P09Rik Dpcd Apex2 Eif2s3y Tbc1d1 Phlda3 Lrrfip2 Sirpa Smim19 Pold3 Armc2 Septin4 Prrc1 Ccdc122 Yipf5 Tns1 Bcas3 Kctd3 Pla2g2c Necap1 Wiz Psmc1 Churc1 Dusp8 B4galt1
Hivep2 Chst9 Lrrc49 Col16a1 Hmox2 Dnpep Gars1 Gm10775 Zfp24 R3hcc1l Atf7ip2 Cnksr3 Prcc Ranbp10 Prr16 Sec14l5 Prnp Rbm25 Fam110c Zfp105 Ngf Rpl7a Mrps9 Mybpc2 Micu3
Mcpt8 Gtf3c1 Yju2b Hnrnph2 Gys1 Rnf130 Ampd2 Mrgbp Wsb2 Tas1r1 Tshr Sarm1 Grm2 Gm15557 Bcl2l13 Lims2 Homer1 Fxyd2 Ndor1 Hadh Kcnab1 Asb4 Ppp1r2 Castor2 Sord
Srsf12 Rrm1 Rnf20 Gm20715 Fam161b Proca1 Padi4 Erc2 Zfp606 Pcmtd2 Snrpd2 Ccdc92 Maml3 Sema4c Scn1b Dzank1 Utp11 D630045J12Rik Galns Prrc2a Mast2 Kif22 Nanog Mmp15 Zfp976
Brf2 Fam117a Slc25a23 Tbl1xr1 Carf Zfp689 Alpk1 Chrna9 Nbn Lrrc23 Rigi Ccdc97 Mrps21 Gzmb Fbxo21 Zfp407 Atp5mc3 Ift80 Eif2ak4 Tbxa2r Zfp641 Sdha Dnah1 Smo Myo5a
Elavl4 Tprn Sox5 Klf11 Gm20503 Tnik Vstm2l Syt2 Ak5 Kiz Ifi211 Rab26 Cnn2 Mrnip Ap1s1 Ndufs3 Alg13 Bag3 Epb41l3 Acat3 Senp6 Ldaf1 Prkcd Engase Casp12
Chst12 Dscaml1 Dhodh Itih4 Dgkd Ciart Tmem121b Zfp57 Mixl1 Picalm Lrrc75a Dok7 Tcim Nhp2 Serpinb1c Atm Poc5 Frat1 C1ra Fzd6 Fbxo2 Dnaaf6 Dmrt3 Tiam2 Thoc7
Gpc1 Kiaa1522 R3hdm1 Steap4 Bcl2 Tmem167b Ppp1r16b Txndc12 Zfp335 Pole2 Ccr9 Ahrr Cdkn3 Hat1 Spata18 Tmem62 Casd1 Spice1 Sh3kbp1 Chst13 Slc43a1 Spa17 Trim23 Cntn2 Rit1
Ppp1r10 Bclaf1 Ppfia1 4933415A04Rik Dcaf6 Smurf1 Dkk1 Gm14403 St8sia6 Tead2 Bnip3 Rps6kb2 Etaa1 Prmt5 Lrch3 Mrps26 Adgra1 Zwint Ap4e1 Tmem144 Triqk Atrnl1 Cdh1 Htatip2 Capn6
Tom1l2 Pet117 Cdca8 Cd109 Thbs3 Ndfip1 Cidea Coro1a Eif5 Rbm7 Strip2 Ddrgk1 Mgat5 Hes1 Eif4ebp3 Rapgef3 Rasl2-9 Rbm38 Eif1ax Efcab12 Ank1 Exosc3 Nlrp4a Exph5 Bod1l
Bik Mbd2 Atp6v0b Slc35b3 Tbc1d30 Enkur Zbtb34 Raet1d Cyfip1 Mcoln2 Tjp2 Lrrc2 Mtarc1 Sdr9c7 Irf2 Il17rc Neurog3 Terb1 Dysf Trip4 Btbd3 Phf21a Fam111a Pbx2 Skida1
Exd1 Ltv1 Lsm2 Zfp764 Klhdc3 Rbms1 Prkab2 Shisa8 Ccdc68 Ank3 Lrp1 Pianp Zbtb37 Pacs2 Hmgb2 Efcab3 Slc2a3 Nemp2 Nbr1 Ctxnd1 Herc6 Zfp750 Gm10722 Gabpa Agrn
Gpatch1 Pigo Ccdc50 Rnpc3 Rmdn1 Gm10778 Dclre1b Ddc Cd55 Syne1 St3gal2 Oaz1 Slc29a3 Ddx17 Nck2 Rai14 Ppara Notch1 Gnl3l Ovol2 Srrm2 Spdef Gm9949 Cers2 Eva1c
Gbf1 Marchf9 Il10ra Mtnd2 Sae1 Gart Ypel1 Syt5 Kptn Gpr20 Yipf4 Srgn Plbd2 Gm13889 Trav13d-4 Ninl Gpr3 Zfp933 Raph1 Gemin5 Fam178b Prdm15 Ubxn7 Zfp871 Mmd
Gabra5 Klhl34 Zbtb40 Sgo2b Ppp1r3f Crem Robo3 Taz Glipr1 Npr3 Cdca7l Unc13b Uevld Ttbk2 Rbl1 Inpp5k Alg6 Ngrn Gabrp E2f8 Chrnb2 Vamp4 Trabd2b Cacng4 Galc
Mix23 Pagr1b Ak1 Csnk1g2 Hand1 Retreg1 Ankrd39 Eif2b3 Rflna Polr1g Popdc2 Atf2 Srrm1 Pla1a Hsp90b1 Ebi3 Brwd1 Zfp560 Rab15 Irf5 Tnfrsf9 Gripap1 Fam3c Abl2 Galnt2
Kti12 Gas2l1 Ctu1 Col8a1 F2rl1 Pja1 Col13a1 Pdp1 Acss1 Kantr Tmem109 Shoc2 Cacybp Gm10782 Eif3d Rasal3 Glcci1 H2bc14 Zfp977 D130052B06Rik Avpi1 Runx2 Usb1 Casc3 Srpra
Mta3 Wwox Dnajc24 Grn Ppp1ca Prkd2 Eng Bbs5 Mpv17 Gemin6 Atp9a Galm Lrrc51 Slc68a1 Fras1 Cttnbp2 Zfp414 Zfp493 Kif1c Sirt1 Clcn4 Taf4 Rhot2 Rab39b Rgmb
Samd4 Cnn1 Mt-Cyb Carns1 Miga2 Acoxl Sash1 Dusp16 Tekt2 Rnf26 Bmx Psmd3 Prrg4 Bckdhb Nans Mgat4e Wdr72 Msrb2 Cdc42ep3 Uck1 Ric8b C1d Egln3 H2ac13 Zc3h8
Ank2 Etv5 Asic3 Acp1 Hspa12b Ldhc Pex14 Cfap210 Itgb1 Nup43 Ak9 Pde1a Phf20l1 Psrc1 Apoe Zfp101 Stil Psma7 Pdcd6ip Bcl6 Arhgap8 Treml6 Nxt1 Stk4 Glipr2
Zfp791 Cfap410 Trmu Gsn Gskip Ubr5 Ttc7b Trpm7 Zfp382 Efr3b Cdo1 Aup1 Prune2 Utf1 Cep192 Oxa1l Etnk1 Tmem52 Trbv12-2 Tdg Brme1 Cacna1g Zfyve1 B3galnt2 Copg1
Apip Rmi2 Marveld2 Pwwp3a Kcnc2 Apol6 Ttc39d Ednrb Camkmt Chchd1 Sec13 Clcn2 Eda2r Htr1d Grem2 Zfp94 Wdr73 Odr4 Zc2hc1c Elf4 Pgbd1 Gpr45 Slc25a1 Omp Thrap3
Slc10a6 Chd6 Wdr74 Ets2 Kyat3 Spaca9 Tspan31 Cstb Krt13 Foxo4 Pfkfb4 Lsm1 Cd164 Ldlrad3 Ankrd27 M1ap Cd59b Cbx5 Calcrl Scrt1 Glis2 Tgfbi Gm3625 Wbp11 Pld5
Daxx Scn8a Ift25 Drc8 Aste1 Zfp61 Rbm11 Fzd8 Padi3 Elmod2 Brd3 Ercc2 Ubfd1 Sfrp2 Pkp2 Rps6kc1 St7l Ttll4 Nop10 Olfm1 Brpf1 Kctd7 Myod1 Gli1 Gnptab
Olig1 Marchf1 Hspb8 Slc44a1 Rbm42 Nae1 Nsun4 E2f3 Rabgap1 Rab35 Rer1 Zfpm1 Urb1 Ncapd2 Cntln Dipk1c Gpr143 Slc25a34 Ppp2r3a Vps37d Syt3 Nebl Neurl1b Fam163b Rbm6
Pogk Marcks Lamp1 N4bp1 Prss53 Pcbd1 Uchl5 Tfcp2 Nfam1 Tmem102 Mmrn2 Hs3st1 Slc4a2 Bcas2 Gins1 Cuedc1 Sptbn1 Hoxa4 Sort1 Ptp4a3 Hint3 Jmjd6 Faap100 Uggt1 Mms19
Psap Trim39 Cmtm5 Taf12 Iqce Cherp Med11 Foxk2 Ap1ar Ttc21a Stard7 Nelfcd Atp5mk Ddx24 Minar1 Dpm1 Sema3d Rapgef4 H2ac18 Tent5a Ostm1 Washc2 Fhod1 Snrpb2 Surf4
